Organism: Gallus gallus
Source: Gene Ontology annotations
Aspect: molecular function
Evidence codes: IDA direct assay; IEA electronic annotation

Genes annotated directly (1):
- AGRN (agrin): enables, IDA PMID:8607994

Genes annotated directly: enables, IEA (6):
AGR2 AGR3 DMD LARGE2 MAP2 VCL

GO term: dystroglycan binding
Binding to dystroglycan, a glycoprotein found in non-muscle tissues as well as in muscle tissues, often in association with dystrophin. The native dystroglycan cleaved into two non-covalently associated subunits, alpha (N-terminal) and beta (C-terminal).
Identifier: GO:0002162
Parent terms: is a protein binding
